postsynaptic cytosol
Homo sapiens, miEAA, miRPathDB GO Cellular component mature

microRNAs (5):
- hsa-miR-222-3p
- hsa-miR-125a-5p
- hsa-miR-1-3p
- hsa-miR-99b-5p
- hsa-miR-4679
